Organism: Homo sapiens
Source: DrugCentral

Targets (9):
- BBOX1 (gamma-butyrobetaine hydroxylase 1): pIC50 5.24; enzyme
- EHMT1 (euchromatic histone lysine methyltransferase 1): pIC50 5.96; enzyme
- EHMT2 (euchromatic histone lysine methyltransferase 2): pIC50 6.26; enzyme
- FAAH (fatty acid amide hydrolase): pIC50 4.35; enzyme
- LOX (lysyl oxidase): pIC50 5.98; enzyme
- LOXL2 (lysyl oxidase like 2): pIC50 6.77; enzyme
- LOXL3 (lysyl oxidase like 3): pIC50 6.96; enzyme
- LOXL4 (lysyl oxidase like 4): pIC50 6.75; enzyme
- MGLL (monoglyceride lipase): pIC50 6.01; enzyme

Compound: thiram
